# ALX3 (ALX homeobox 3)

Organism: Homo sapiens
Source: ChEA3 tissue library, hematopoietic
Content: genes co-expressed with the factor in samples of this tissue

Co-expressed genes (300):
PRRC2A, ANAPC2, BAG6, SCAF1, DCAF15, MGAT4B, NEURL4, CLPTM1, NELFB, GANAB, PPP1R9B, HDGF, PPP6R1, SH3BP5L, CIC, ERF, SNRNP70, HIRA, KDM5C, ZNF598, DGCR2, HNRNPUL1, PBX2, EIF4H, CCDC106,
ZNF777, PRR12, SLC4A2, ACTN4, EEF2, MAZ, FURIN, ATXN2L, SDF4, CNOT3, TELO2, SREBF2, FZR1, SCYL1, ZNF768, REXO1, INPPL1, NDOR1, GSK3A, YKT6, SBF1, ATN1, ESRRA, HNRNPL, SLC1A5,
ARHGEF2, HSFX1, U2AF2, ZNF865, PCNX3, SF3A2, TRAF7, TMEM259, TSC22D4, NOP9, USP19, NACC1, SCRIB, ISY1-RAB43, MTA1, PTBP1, KHSRP, PIEZO1, USP20, CTC-281F24.5, NFE2L1, AKT1, VARS1, DDX39B, CLCN7,
SENP3, CCAR2, ATXN7L3, EIF4G1, INTS1, DVL1, MTSS2, HSF1, RAPGEF1, PCBP1, SRRM2, KIFC2, ABHD16B, KLF16, GNB2, SBNO2, FBXL19, ZBTB12, NSMF, ZDHHC8, RAB35, UBL4B, NUMA1, STK40, ATP2A2,
UBTF, APH1A, SERPINH1P1, NFKBIL1, PSMD3, RP11-5A19.5, UBALD1, SLC39A7, RP11-343C2.11, MYH9, LENG8, C11orf42, CHPF2, ELK1, WDTC1, BRD2, KLHL17, SEC61A1, GNB1, ARHGDIA, AMDHD2, HNRNPUL2-BSCL2, TLE5, LSM14B, HNRNPK,
UBE2M, ZNF316, CDH24, PLEKHM2, ARFGAP1, CEP131, PACSIN2, RPS2, AP1S1, INO80E, ACIN1, CALM3, MTA2, MSN, DAZAP1, ILF3, ABCA3, ABL1, RP4-816N1.8, LRP5, SLC7A5, TMEM129, MAF1, GTF2H4, HNRNPUL2,
PTPN23, TRIM28, AP3D1, NUCB1, AJM1, MARK2, RALY, AC000078.5, DOT1L, UPF1, LMF2, ARVCF, FBRS, CSNK1G2, ZMIZ2, FAM78A, ZNF653, ATP1A1, KLC2, PKN1, SLC52A2, ZNF646, HMGA1, PPP1R12C, TAOK2,
FREY1, CDC34, KMT2D, GRINA, DIAPH1, NOP53, UBE2S, CICP14, SMG5, CARM1, RP11-958N24.1, TBC1D9B, LMNB2, CCDC71L, DNM2, TGFB1, CHTF8, CICP16, DNAJB2, OPLAH, TMEM63B, GJD3, HCN2, SART1, USP5,
TMEM250, CUL7, LEMD2, ATP13A1, SUPT5H, PNPLA2, RBM42, PIM1, PPAN-P2RY11, WASH5P, CHERP, SMIM17, ZBTB7B, LRFN4, SEPTIN9, ABHD17A, WDR81, ZC3H3, CLASRP, CDKN1B, TMUB1, RP11-1212A22.1, BLTP2, WBP1LP2, PGAP6,
FAM168B, CSK, RP11-216L13.17, SNAPC2, BTBD2, MAPK8IP3, SURF4, CTD-2575K13.6, PPP3R1, FOXO4, PFKL, SKIC2, RPL7A, RAB5C, KIFC1, IRAK1, PHRF1, ME1, WDR5, PRPF19, SEPTIN5, FLNA, VAV2, CMTR1, TOMM20,
PARP10, FKBP8, SRRT, TLN1, ZNF512B, NCOR2, STK11, CAPN1, GRK2, PCYT2, CBARP, DNAJC5, AC002310.11, AP2A1, LZTS2, CPTP, CAPN15, MYADML2, BSG, KCNAB2, SREBF1, GDI1, SH3GLB2, LASP1, ATAD3A,
PVALEF, RAB40C, CORO1B, RAC3, KHNYN, MKNK2, LPCAT1, LONP1, UROC1, PCSK4, ESYT1, SMARCB1, MYRF, EMD, SESN2, SF3A1, SP7, SND1, POLR2A, C21orf140, BBC3, CPSF1, LARP1, SLC7A1, ST6GALNAC4P1
